# Fgf5

Organism: Mus musculus
Source: miEAA, miRTarBase mature

microRNAs (6):
- mmu-miR-205-5p
- mmu-miR-329-3p
- mmu-miR-337-3p
- mmu-miR-362-3p
- mmu-miR-466i-3p
- mmu-miR-712-5p
